Gene list: PMC2869521__F1
Species: Homo sapiens
Database: Harmonizome dataset PFOCR Pathway Figure Associations 2023
Description: Role of BCR signaling to NFKB in ABC DLBCL (Pathway Figure Optical Character Recognition, )
Study: PMC2869521
Link: https://pfocr.wikipathways.org/figures/PMC2869521__F1.html
Set type: pathway

Genes (10):
BCR, BLNK, BTK, CARD11, CD79A, CD79B, MTOR, SYK, TAB2, TRAF6
